Gene list: Circling Gait
Species: Homo sapiens
Database: Harmonizome dataset DisGeNET Gene-Phenotype Associations
Link: https://www.disgenet.org/browser/0/1/0/C0231706
Set type: phenotype
Association: gene-phenotype associations curated from genetic association studies
Measurement: genetic association by data aggregation from genome-wide association and other genetic association studies

Genes (9):
ALDH7A1, CD274, CELSR1, OTOF, RPS19, SARS1, SARS2, SOX2, TMIE
